Set: Rho GTPase binding (GO:0017048)
Species: Caenorhabditis elegans
Database: WormEnrichr library Coexpression Predicted GO Molecular Function 2018
Set type: genes predicted for the term from their co-expression with genes already linked to it

Genes (133):
aat-3 abl-1 aex-3 alg-2 alr-1 ama-1 ark-1 B0198.3 C24A8.6 cam-1 cbp-1 cdc-25.2 ceh-44 cfi-1 chd-3 che-3 clr-1 cpt-1 cst-2 daf-19 daf-2 daf-3 daf-4 dep-1 dlg-1
dop-6 dyn-1 ebax-1 efn-4 egl-19 egl-2 egl-27 egl-30 epg-7 exc-7 F47G4.4 gap-2 gbb-1 gck-4 grdn-1 hbl-1 hda-4 hmp-2 hst-3.2 jmjd-2 jmjd-3.1 jnk-1 ldb-1 let-413 let-526
lgl-1 lin-14 lin-17 lrk-1 lsy-12 madd-2 magi-1 mapk-15 mbk-2 mec-8 mel-11 mep-1 mig-10 myrf-2 nab-1 nhl-2 nrps-1 nsy-1 ogt-1 osg-1 pac-1 pag-3 par-1 phkb-1 pkn-1
plx-1 prp-8 ptl-1 ptp-3 ptrn-1 R09E10.5 rbr-2 rga-2 rga-9 rin-1 rme-6 rpm-1 sad-1 sam-10 sdc-3 sea-2 set-16 set-26 slo-1 sma-9 snrp-200 snx-27 sop-2 sor-1 src-1
ssl-1 sup-26 syd-1 syd-2 syg-2 T04C9.1 taf-1 tba-5 tbc-13 tlk-1 trr-1 ttx-1 ttyh-1 tub-2 unc-10 unc-103 unc-16 unc-2 unc-31 unc-51 unc-53 unc-7 unc-71 unc-73 unc-80
vab-1 vab-10 vab-15 vps-15 wnk-1 Y92H12BM.1 zfh-2 zfp-1
